Persistent pupillary membrane
Homo sapiens, Human Phenotype Ontology gene annotations

The presence of remnants of a fetal membrane that persist as strands of tissue crossing the pupil.

Identifier: HP:0009917
Parent terms: is a Abnormal pupil morphology

Genes with this phenotype in their diseases (12):
- ADAMTSL4 (ADAMTS like 4): ectopia lentis et pupillae (OMIM:225200, 2/10)
- ATOH7 (atonal bHLH transcription factor 7): persistent hyperplastic primary vitreous, autosomal recessive (OMIM:221900); Persistent hyperplastic primary vitreous (ORPHA:91495, frequent)
- COL18A1 (collagen type XVIII alpha 1 chain): Knobloch syndrome 1 (OMIM:267750, 3/12)
- CPAMD8 (C3 and PZP like alpha-2-macroglobulin domain containing 8): anterior segment dysgenesis 8 (OMIM:617319, 1/4)
- FZD4 (frizzled class receptor 4): Persistent hyperplastic primary vitreous (ORPHA:91495, frequent)
- GJA1 (gap junction protein alpha 1): oculodentodigital dysplasia, autosomal recessive (OMIM:257850, 1/2)
- HRAS (HRas proto-oncogene, GTPase): Woolly hair nevus (ORPHA:79414, occasional)
- HYAL2 (hyaluronidase 2): Muggenthaler-Chowdhury-Chioza syndrome (OMIM:621063, 1/1)
- NDP (norrin cystine knot growth factor NDP): Persistent hyperplastic primary vitreous (ORPHA:91495, frequent)
- OTX2 (orthodenticle homeobox 2): syndromic microphthalmia type 5 (OMIM:610125, 2/3)
- POMT2 (protein O-mannosyltransferase 2): muscular dystrophy-dystroglycanopathy (congenital with brain and eye anomalies), type A2 (OMIM:613150, 1/3)
- TRPM3 (transient receptor potential cation channel subfamily M member 3): cataract 50 with or without glaucoma (OMIM:620253, 3/29)
